# ZNF674-AS1

Organism: Homo sapiens
Source: Enrichr library lncHUB lncRNA Co-Expression
Set type: genes whose expression correlates most with the named gene across public RNA-seq samples
Resource: https://amp.pharm.mssm.edu/lnchub/

Genes (100):
- ARAF (A-Raf proto-oncogene, serine/threonine kinase)
- ARIH2OS (ARIH2 opposite strand lncRNA)
- C11orf71 (chromosome 11 open reading frame 71)
- C15orf61 (chromosome 15 open reading frame 61)
- CCDC22 (CCC complex scaffolding subunit CCDC22)
- CDK16 (cyclin dependent kinase 16)
- CNBD2 (cyclic nucleotide binding domain containing 2)
- COA5 (cytochrome c oxidase assembly factor 5)
- DUSP28 (dual specificity phosphatase 28)
- DXO (decapping exoribonuclease)
- DYNLT2 (dynein light chain Tctex-type 2)
- EID2B (EP300 interacting inhibitor of differentiation 2B)
- EIF1AX (eukaryotic translation initiation factor 1A X-linked)
- ELAC1 (elaC ribonuclease Z 1)
- ELK1 (ETS transcription factor ELK1)
- EPM2AIP1 (EPM2A interacting protein 1)
- FAM120C (family with sequence similarity 120 member C)
- FAM156A (family with sequence similarity 156 member A)
- FAM156B (family with sequence similarity 156 member B)
- FAM218A (family with sequence similarity 218 member A)
- FMC1 (formation of mitochondrial complex V assembly factor 1)
- FMC1-LUC7L2 (FMC1-LUC7L2 readthrough)
- FTSJ1 (FtsJ RNA 2'-O-methyltransferase 1)
- GABPB1 (GA binding protein transcription factor subunit beta 1)
- GPKOW (G-patch domain and KOW motifs)
- GRIPAP1 (GRIP1 associated protein 1)
- H2BC21 (H2B clustered histone 21)
- HDAC6 (histone deacetylase 6)
- INCA1 (inhibitor of CDK, cyclin A1 interacting protein 1)
- ING4 (inhibitor of growth family member 4)
- ING5 (inhibitor of growth family member 5)
- JADE3 (jade family PHD finger 3)
- KRABD4 (KRAB domain containing 4)
- LIPT1 (lipoyltransferase 1)
- MAGED1 (MAGE family member D1)
- METTL3 (methyltransferase 3, N6-adenosine-methyltransferase complex catalytic subunit)
- MTHFD2L (methylenetetrahydrofolate dehydrogenase (NADP+ dependent) 2 like)
- NDUFB11 (NADH:ubiquinone oxidoreductase subunit B11)
- NUDCD2 (NudC domain containing 2)
- ORC4 (origin recognition complex subunit 4)
- ORMDL1 (ORMDL sphingolipid biosynthesis regulator 1)
- OTUD5 (OTU deubiquitinase 5)
- PACRGL (parkin coregulated like)
- PHF8 (PHD finger protein 8)
- PIGH (phosphatidylinositol glycan anchor biosynthesis class H)
- PM20D2 (peptidase M20 domain containing 2)
- PPP1R3E (protein phosphatase 1 regulatory subunit 3E)
- PQBP1 (polyglutamine binding protein 1)
- PRAF2 (PRA1 domain family member 2)
- RBM10 (RNA binding motif protein 10)
- RFXAP (regulatory factor X associated protein)
- RPAIN (RPA interacting protein)
- RRAGB (Ras related GTP binding B)
- RWDD2A (RWD domain containing 2A)
- SEC22C (SEC22 homolog C, vesicle trafficking protein)
- SERF1A (small EDRK-rich factor 1A)
- SERF1B (small EDRK-rich factor 1B)
- SERINC4 (serine incorporator 4)
- SHLD3 (shieldin complex subunit 3)
- SLC25A14 (solute carrier family 25 member 14)
- SMIM11B
- SMIM8 (small integral membrane protein 8)
- SPIN2B (spindlin family member 2B)
- SPIN3 (spindlin family member 3)
- SUGP2 (SURP and G-patch domain containing 2)
- TBC1D25 (TBC1 domain family member 25)
- TCTA (T cell leukemia translocation altered)
- TIGD1 (tigger transposable element derived 1)
- TIGD7 (tigger transposable element derived 7)
- TIMM17B (translocase of inner mitochondrial membrane 17B)
- TMEM42 (transmembrane protein 42)
- TMSB15A (thymosin beta 15A)
- TRAPPC2 (trafficking protein particle complex subunit 2)
- TRNT1 (tRNA nucleotidyl transferase 1)
- TTC32 (tetratricopeptide repeat domain 32)
- UBA1 (ubiquitin like modifier activating enzyme 1)
- UQCC6 (ubiquinol-cytochrome c reductase complex assembly factor 6)
- USP11 (ubiquitin specific peptidase 11)
- UXT (ubiquitously expressed prefoldin like chaperone)
- VCF2 (VCP nuclear cofactor family member 2)
- WDR45 (WD repeat domain 45)
- WDR5B (WD repeat domain 5B)
- ZBED11 (zinc finger BED-type containing 11)
- ZBED8 (zinc finger BED-type containing 8)
- ZBTB26 (zinc finger and BTB domain containing 26)
- ZNF177 (zinc finger protein 177)
- ZNF182 (zinc finger protein 182)
- ZNF345 (zinc finger protein 345)
- ZNF41 (zinc finger protein 41)
- ZNF502 (zinc finger protein 502)
- ZNF527 (zinc finger protein 527)
- ZNF559-ZNF177 (ZNF559-ZNF177 readthrough)
- ZNF583 (zinc finger protein 583)
- ZNF599 (zinc finger protein 599)
- ZNF630 (zinc finger protein 630)
- ZNF674 (zinc finger protein 674)
- ZNF677 (zinc finger protein 677)
- ZNF709 (zinc finger protein 709)
- ZNF789 (zinc finger protein 789)
- ZRANB2 (zinc finger RANBP2-type containing 2)
